Transcription factor: SNAI3 (snail family transcriptional repressor 3)
Species: Homo sapiens
Database: ChEA3 tissue library, circulatory
Content: genes co-expressed with the factor in samples of this tissue

Co-expressed genes (300):
SOX1, POU3F2, AC004945.1, CHCHD4P5, TENM4, DLEC1P1, IFNE, HOXC11, HOXA13, RP11-49I11.3, PTPRN, BEND3P3, GABRA5, RP11-296O14.2, SOD2P1, GABRQ, SLC22A13, ADAMTSL1, MANBA, LAMC2, HOXD13, RP11-613M10.8, STXBP5L, AF224669.3, SBF1,
ST6GALNAC5, NTN3, RP11-541M12.3, BLID, RP11-1J11.1, KRT8P46, AF011889.5, PTGES3P5, KLHL36, SCN2A, RP11-170N16.2, RP11-478L17.1, SLC26A1, CTD-2278B20.1, CSPG4, GOLGA3, NALCN, COL11A1, LAMB2, SNRPCP4, KCNMA1, ITM2BP1, SLC22A3, SERPINB7, SNX25,
SHC3, SARDH, AC007312.3, CUL7, HSPD1P14, ACTG1P18, PHB1P13, IFNA1, VGF, ZNF805, FLNA, TRHDE, SLC9A7, NOVA2, PEX6, KCNK13, IFT140, TCAF1P1, NTS, ARSI, PKD1, RPL7L1P9, POU3F3, RP11-17P16.2, RP11-357J22.1,
CDHR5, RP11-465I4.3, MIB2, TAS1R3, GNG10P1, LRP1B, SCN9A, RP11-49I11.2, SMG1P6, MTCL3, AC124312.1, HOXC12, RP11-208G20.3, OR4F14P, SLC12A4, HTR7, LSM1P1, ZSCAN20, RP11-486G15.1, CLTCL1, DGKQ, TMPRSS9, ONECUT2, ARHGEF18, RP11-121C1.1,
RP11-956A19.1, H3P26, FAM204CP, XYLT2, RNF128, ATG7, PFKL, RP11-176H8.1, ABCA2, RP11-235P11.1, CUL9, LRP11, PTPRS, NOTCH2, PLEC, RBMX2P1, RP11-299A16.1, GUSBP4, PHB1P2, CABIN1, MOCOS, RP11-491H9.3, PCNAP1, CCDC142, WBP1LP10,
YBX1P8, RP11-402L5.2, SLC25A39P1, ARMC9, RP11-395C17.1, CTD-2110K23.1, SLC7A5P2, VAT1L, PITX2, EPGN, HOXD10, RTL1, TBC1D29P, RP11-5N19.3, XYLT1, RP11-231C14.5, RBPMS2P1, COQ10BP2, KRT18P12, COL4A5, ANTXR2, TLN1, SAMD11P1, YBX1P7, FAT1,
RP11-10G15.4, CCDC78, NBAS, KCNG1, LRFN5, PTK7, SLC22A17, MRC2, ALG12, CTBP2P8, ABCB6, ABCC10, YTHDF1P1, PLXNA1, ALKBH5, ALDH18A1, AC109631.1, TAS2R50, ELP1, STRIP1, FCF1P10, RP11-467J12.3, LAGE3P1, TEKTIP1, RP11-797J4.1,
AC007279.2, CHCHD3P2, SLC22A14, ANKRD30BL, RP11-958N24.1, GCN1, ATP8B2, LRRC37A15P, AC006195.2, ARAP1, FIBCD1, RP11-81B10.2, P2RX1, KRT19P2, ENPP7P1, EMC1, RTEL1P1, LIMK1, RP11-1H8.1, HS3ST3A1, SMYD3, AC007192.4, SLC2A1, UBE2CP1, PRR13P1,
ITGA4, SKIC2, AL355480.2, AC096949.1, RP11-169K17.2, CLPB, POLG, HDLBP, IGSF8, PABPC4L, ZNF324B, ORAI3, ZNF460, AARS2, SNAP47, RP11-815I22.1, RP11-792A8.3, RP11-574F21.3, RPL23AP33, FER1L4, AC018712.2, CHPF2, P2RX6, PMS2P3, LZTR1,
CLIP2, SLC9A3, IL21, FP325331.1, SURF4, RP5-979D14.1, IGLV5-52, AC009237.8, AJM1, RP4-700A9.1, BICD2, CTD-2375G15.1, B4GAT1, KLHL22, P3H4, HHIPL1, ZBTB47, TP53BP1, PKD1P1, RPL12P20, PCDHGB4, PNPLA6, MKRN5P, GPSM1, RP11-545M17.2,
COPG1, SLC24A3, RP3-522J7.5, SLC38A10, BCHE, YIPF2, RP11-408I18.9, KCNV2, SSTR1, ABTB3, TRIM3, P3H1, NEO1, ABCD1, CRELD1, CADPS, PELI3, RP11-344L13.1, LRP1, CTB-20D2.1, RBM14-RBM4, LRP5, SPATA31F1, ZNF132, JMJD4,
DSE, SLC35E2A, IGF2R, VPS16, PLAT, MTCL1, CPLANE2, PLXNB2, PFN1P3, CHSY3, GAMTP2, GAPDHP55, TEP1, P3H3, ITGB5, NACC2, AC003989.4, GPT, ADAM19, CD82, EXOC4, IFNWP19, STPG4, SEC13P1, SLC39A11
